Organism: Homo sapiens
Source: GenCC gene-disease validity submissions

Genes (1):
- PEX6 (peroxisomal biogenesis factor 6): strong (autosomal recessive, Labcorp Genetics (formerly Invitae)) PMID:8670792 PMID:19877282; definitive (autosomal recessive, Myriad Women's Health); definitive (autosomal recessive, G2P)

Disease: peroxisome biogenesis disorder 4A (Zellweger)
Identifier: MONDO:0013930
